Organism: Xenopus laevis
Source: Alliance of Genome Resources disease annotations
Evidence codes: IEA electronic annotation

Associated genes (4):
- cln6.L (CLN6, transmembrane ER protein L homeolog): implicated via orthology, IEA based on CLN6 (Hsa)
- cln6.S (CLN6, transmembrane ER protein S homeolog): implicated via orthology, IEA based on CLN6 (Hsa)
- sod2.L (superoxide dismutase 2 L homeolog): implicated via orthology, IEA based on SOD2 (Hsa)
- sod2.S (superoxide dismutase 2 S homeolog): implicated via orthology, IEA based on SOD2 (Hsa)

Further genes annotated to more specific terms (12):
- cln3.L (ceroid-lipofuscinosis, neuronal 3 L homeolog)
- cln8.S (CLN8, transmembrane ER and ERGIC protein S homeolog)
- cln8.L (CLN8, transmembrane ER and ERGIC protein L homeolog)
- tpp1.L (tripeptidyl peptidase I L homeolog)
- ppt1.L (palmitoyl-protein thioesterase 1 L homeolog)
- ctsd.S (cathepsin D S homeolog)
- ctsf.L (cathepsin F L homeolog)
- cln5.L (CLN5, intracellular trafficking protein L homeolog)
- clcn6.L (chloride channel, voltage-sensitive 6 L homeolog)
- ppt1.S (palmitoyl-protein thioesterase 1 S homeolog)
- mfsd8.L (major facilitator superfamily domain containing 8 L homeolog)
- grn.L (granulin L homeolog)

Disease: neuronal ceroid lipofuscinosis
A group of severe neurodegenerative diseases characterized by intracellular accumulation of autofluorescent wax-like lipid materials (CEROID; LIPOFUSCIN) in neurons. There are several subtypes based on mutations of the various genes, time of disease onset, and severity of the neurological defects such as progressive DEMENTIA; SEIZURES; and visual failure.
Identifier: DOID:14503
Synonyms: Batten Mayou Disease; Ceroid Storage Disease; hereditary ceroid lipofuscinosis; Kuf's disease; Kuf's disease autosomal recessive; Kuf's Diseases
Parent terms: is a Nervous System Heredodegenerative Disorders; is a lipid storage disease
Child terms with annotated genes: neuronal ceroid lipofuscinosis 15 (1); neuronal ceroid lipofuscinosis 1 (2); neuronal ceroid lipofuscinosis 7 (1); neuronal ceroid lipofuscinosis 8 (2); neuronal ceroid lipofuscinosis 8 northern epilepsy variant (2); neuronal ceroid lipofuscinosis 10 (1); neuronal ceroid lipofuscinosis 2 (1); neuronal ceroid lipofuscinosis 13 (1); neuronal ceroid lipofuscinosis 5 (1); neuronal ceroid lipofuscinosis 6A (2); neuronal ceroid lipofuscinosis 6B (2); neuronal ceroid lipofuscinosis 3 (1); neuronal ceroid lipofuscinosis 11 (1)
